Organism: Mus musculus
Source: miEAA, GO Annotations indirect mature

microRNAs (20):
- mmu-miR-467g
- mmu-miR-3105-3p
- mmu-miR-489-3p
- mmu-miR-467f
- mmu-miR-362-3p
- mmu-miR-466n-3p
- mmu-miR-466i-3p
- mmu-miR-669m-3p
- mmu-miR-466a-3p
- mmu-miR-466e-3p
- mmu-miR-3572-3p
- mmu-miR-17-5p
- mmu-miR-669f-3p
- mmu-miR-124-3p
- mmu-miR-425-5p
- mmu-miR-466d-3p
- mmu-miR-297b-3p
- mmu-miR-466f-3p
- mmu-miR-22-5p
- mmu-miR-329-3p

microRNA set: kinocilium (GO:0060091)
